Gene set: CREB3L4
Species: Homo sapiens
Database: Harmonizome dataset JASPAR Predicted Human Transcription Factor Targets 2025
Description: cAMP responsive element binding protein 3-like 4. This gene encodes a CREB (cAMP responsive element binding) protein with a transmembrane domain which localizes it to the ER membrane. The encoded protein is a transcriptional activator which contains a dimerization domain, and this protein may function in a number of processing pathways including protein processing. Multiple transcript variants encoding different isoforms have been found for this gene. [provided by RefSeq, Dec 2011] (NCBI Entrez Gene Database, 148327)
Link: https://ncbi.nlm.nih.gov/gene/148327
Set type: transcription factor
Association: target gene-transcription factor associations predicted using known transcription factor binding site motifs
Measurement: association by computational motif search

Genes (2500):
H4C15, ASMTL, H3C7, PLD6, FZR1, MMAB, H2AC11, ARL17B, MX1, ATP9B, WDR37, GPR3, RNF138, PRR20E, GDNF, MRPL13, VPS37B, H3C13, NXN, KDELR2, MIA3, ALDH18A1, ETF1, MVK, NHLRC1,
DDX56, ZNF679, TFDP3, SULT4A1, ZNF367, POLR3H, POT1, RRP1B, DUSP12, IDI1, PUS7L, DNAJC27, JMJD6, SIRT2, ENTHD1, BAX, CT45A8, USP48, SPATA24, NCAPH2, THAP8, WDR62, ZNF146, POTEI, TSPY10,
RAB21, NLRP4, RFX1, EMC10, GAPDHS, KYAT1, GOLGA8B, PCNX4, GTF2F1, HACL2, CCM2, SMIM10L2B, ADAMTS13, MOGS, HOMER1, GTPBP6, OXNAD1, REM1, MAPK3, HAPSTR1, PPP2R3B, SOAT1, CERS1, ZDHHC9, IL9R,
CCNT1, WSB1, TKTL2, POLGARF, UBAP2, GREM2, IGF2R, DVL2, PRPF38B, MYO1E, LRRC37B, TELO2, NAT8, LIMK1, ATP1B3, BPY2C, RCAN1, PRMT3, LRIF1, RNASE12, AVEN, IL3RA, NAGPA, ADRA1B, MTBP,
LDLR, HNRNPH2, SGO2, HECA, NAPSA, SIRT1, ISG15, RBM23, RNASEK, GAA, LIN52, COA7, METTL26, PEF1, PKN1, RAD23A, SLC25A37, MYDGF, SRSF1, ZNF511, SPG21, ROPN1, JOSD1, NUP188, DOLK,
CCDC169-SOHLH2, IRAK4, TRA2A, TPST1, MPP3, OSGEP, ADCK5, TMEM87B, LENG8, PTGES2, ZFP82, RGPD1, TRMT10A, LTN1, HOOK1, OCM, DPEP2, MTCH1, MCM7, UGGT2, PRKCSH, ARF4, TAF2, DLX2, GOLGA6L2,
LRRC42, CRKL, TEX30, PRPS1L1, OSBPL1A, DYM, GNG4, MAGEA10, IFNAR2, EVL, CLEC4C, WDR6, MOSPD3, COG8, RAD21L1, DHDDS, AP5Z1, SHCBP1, PROC, STX12, STK25, POU2F2, NFKBIB, PICALM, FOXA1,
PRSS23, WDR81, EVI5L, SKP1, DOK7, SLC35B3, DHX40, CABP5, FAM114A2, MFAP3, NDUFS2, IKZF4, UTY, FAM236C, H2BC4, H2AC19, REEP1, GOLGA6C, MICALL2, ZP4, FRMD8, SNRPC, RAB11FIP1, BCL2L13, ZRSR2,
CSRP1, MRPL55, FAM117A, FNIP1, BCL11B, ZNF506, WDR12, NBEAL1, NFATC1, NPIPA8, GPX4, TRIM40, SLC39A13-AS1, HMBS, COLEC11, NPIPB11, PXMP2, LAMP1, RPS9, DESI2, PCBP1, PDE7A, CSNK1G2, GARIN5A, RAB11FIP3,
TVP23C-CDRT4, ARG2, DUSP8, CUTA, SPAG4, UBE2H, SLC9A7, ANKRD9, ESYT2, ZC3H18, POLG2, GALNS, GPSM1, ARMCX6, PABIR1, CCDC34, ADNP2, FAHD2B, TEX54, CDIP1, MUS81, MTDH, FN3K, PINX1, KIF25,
GIGYF1, LCMT2, RPN1, KLHL13, ZNF511-PRAP1, KAT5, PDE4A, DDX18, FLII, AHCYL1, ILRUN, BTBD9, MAGEA3, FANCD2, YTHDC1, ELOVL5, RNASEH1, ADAT1, SNX5, PTOV1, MUC3B, TXNDC11, TBC1D17, MTTP, GMPPB,
AMN1, HAGH, CHMP4B, WIPI1, CYP51A1, UXT, PRELID1, RAB24, FAM120A, IFT25, RHOBTB1, ACTL7B, CEP15, ARMCX2, AMZ1, SLC52A3, TSTD1, RNPS1, KDM1B, TPMT, SLC75A1, WASHC2A, WASHC2C, SRP19, ZNF766,
CCNI, ISL2, COPS3, TRIM5, OR56A3, CTC1, RPL15, TCF7L2, LYAR, ZBTB49, CCSER1, IRF6, GATA1, OTUD1, VPS72, CCN4, GTPBP3, ANO8, VCX2, VCX3A, SEC61A1, GPR68, POLR3A, TBC1D25, CSTB,
ADAMTS17, LSM5, AVL9, COMTD1, IKZF2, ETV2, ZNF592, PHF20L1, DERL3, GGPS1, MAP3K10, PPP1R15A, BMP2, FRMD4A, TBC1D15, HSPA5, DHX35, PSMG1, NRBF2, CHMP5, CORO2B, KLHL9, RIOK3, CT45A7, CLSTN1,
OPN1MW3, SCAMP3, LAMA1, OXCT2, ATP5MC1, RO60, NDUFB7, SS18L2, SORCS2, SLC1A6, FEM1C, VCPKMT, ADSS2, STN1, FASTKD4, SECTM1, GGTLC1, MCRIP1, TTC4, PABPC1L2A, PAG1, TPRA1, ZNF830, ZMYND12, PPCS,
FAM174C, FMR1NB, CEP295NL, IPO5, LNPK, ANAPC16, APOA4, YTHDF3, ENSA, TSPYL5, OTOS, BLCAP, ORAI1, EDF1, WNT1, SELENOK, GABARAPL1, PGPEP1L, CKS2, ZNF512, RBM3, VPS11, SEC31A, AASS, PLSCR3,
RFC4, LRRC37A3, ANKRD36B, CEP63, CCDC59, METTL25, EMILIN1, NUPR2, SNAI1, PRKAR1B, VAC14, BPIFB6, RAB40C, SHOX, RNGTT, ACSM1, TSR3, GNPTG, TYMS, CDK5RAP3, TRIM4, DGCR6L, RETN, PRXL2C, RBM14-RBM4,
ELOA2, MRLN, CYP2D7, PLXNB3, ZNF24, NIT1, PFDN2, PBX4, PRNP, MMACHC, GK5, GOLGA6L9, SEPTIN7, RIPOR3, IRF2BP1, DENND2C, BECN2, GABPB2, BRS3, TM9SF2, NLRX1, APLP2, PFAS, GOLGA6L4, CSNK2A2,
RHEB, OTUD6B, BLOC1S1, SGSM3, CMPK1, MTHFD1L, CCDC175, KCTD19, TTC24, GNA15, GP6, TPSB2, EHD2, EDDM3B, SCRN1, YIPF7, SCAMP5, FGFRL1, ASMT, ADAM17, SGK3, PDHA1, FBXO40, SPDYE6, CENPS-CORT,
PNPO, UHRF1, CADPS, KLHL28, AGPAT2, ZNF91, SERPINA9, CLCF1, BPTF, RNASEH2A, S100Z, KCNH8, AMZ2, SLC22A7, DPP7, GZF1, P2RY8, SLC25A33, RORA, DSN1, PNMA6A, BRAF, LRIG3, ABITRAM, WHR1,
PFN3, INPP5A, IP6K3, KMT5B, PIDD1, TMEM8B, MAPDA, PPM1K, USP9X, ZNF547, KIF15, GLYR1, RNF44, RALGAPA1, VPS16, GOLGA2, LONP1, NEDD1, TSPAN13, EIF3E, EMC2, PMP22, METTL23, EDC3, CD164,
ACAD9, UBE4B, SGO1, CDK20, SYT13, AASDH, GPCPD1, PMS1, ORMDL1, COLGALT1, CNOT6, RNF7, LRRC59, ZFYVE26, SIVA1, RELB, ZNF12, MCHR2, NUP210L, TAF10, MYD88, UMOD, FAM220A, SMIM10L3, TMEM187,
TTC16, YTHDC2, NAT9, MBLAC2, R3HDM2, COL1A2, SIRT4, CENPE, PCDH10, PRKAG1, OGDH, ARFGEF2, CORO1C, CTU1, ZNF860, ZNF791, SEPTIN2, CLCN6, MTHFR, LY6E, RRAGB, SCAMP2, CARM1, OXSR1, CRYBB1,
TEDC2, MTHFSD, ZNF630, MAGEA9B, DMAC2, HIGD1C, TLR5, SMIM31, CLTC, CD47, WDFY2, RAB31, SLC25A36, SLC25A23, YIPF2, SARAF, FAM222A, TUG1, MORC2, MIMS1, RNMT, IMPDH2, RBMXL3, SLC19A1, MZB1,
SYNRG, ZNF816-ZNF321P, ZNF816, UBA6, BEX2, MRPL41, SRMS, ARIH2, MTMR12, OSGEPL1, AHI1, APEX1, TERB1, ZZEF1, CYP11B1, MAB21L1, CTDNEP1, RELL1, DEPDC1, SIK3, AQP5, CDC5L, MAP3K2, FLOT1, ZNF335,
KCNMB3, ELAC1, SH3GL2, ILF3, LCAT, DENND6A, OR6B2, RBMY1D, ALYREF, CCT6B, MAEA, EFHC2, TNFSF4, ARIH1, CALU, TBC1D2, CCDC160, SH3BP2, HS3ST3A1, KCTD7, ATIC, FOXL2, HMGXB4, ZNF543, STMN1,
LAMA5, MON1B, POLR3C, HABP2, MAP9, MAGEB6, CCDC77, CDT1, FAM76B, HDAC5, PER1, F2RL3, RGCC, DXO, MTCL1, TXN2, LARP7, TBL3, JMY, DMGDH, DCP1A, PRSS8, IKBKG, CH25H, SMG1,
EBF4, BSN, ZNF337, ELL, WBP2NL, TAF7L, PGAP1, EIF2A, AKR1C1, PTPN14, ASXL2, GOLGA8S, RBSN, ZBED6, ZC3H11A, CEP70, NMT2, MZT2B, CDCA7L, BCL2L11, TPK1, KAT8, CCDC182, RANBP1, NSUN6,
ARL5B, PVALEF, SERPINA2, MPZL3, ZNF880, DHDH, CYTH4, SUMO2, LATS2, ZC3H3, AKAP12, ALG2, SEC61B, SCIMP, DNASE1L1, MVD, DAGLB, PRAMEF26, MARCHF8, CEBPB, ANKS6, SLC30A9, ASB10, LCN1, DAZ2,
DAZ4, NUS1, FAM47E-STBD1, DNLZ, PJA2, PLIN2, TRMT61A, IPO13, CDK2AP2, TSNARE1, TRPV3, SPATA17, U2AF1, ARHGAP10, OR10K1, PARL, CUL5, CHEK2, TSSK1B, ISCA1, TMEM134, CEP95, SRARP, ADAR, FOXO4,
TAF8, CCND3, FUT3, SLC25A32, MCCD1, ZNG1A, TMEM42, RHBDD3, EWSR1, FANCE, GOLGA8J, DIMT1, ADCK1, CNIH2, FMC1-LUC7L2, MAMDC4, TTLL10, FAM107B, XRCC4, TMEM167A, SPIB, ACD, MAP1LC3B, MACO1, BRD1,
OXSM, PPM1F, SYCP3, GGACT, ZNF260, UQCR11, POM121C, OLFM2, KRTAP10-10, SLC23A1, GOLGA6L6, GOLGA6L1, GOLGA6L24, GOLGA6L26, GUK1, ZNF84, CHID1, TTBK1, TMEM144, HADH, DBN1, XKR9, GOLGA6D, GOLGA6B, WDR1,
CERS6, TPR, FN3KRP, ODAD1, SMIM44, PDF, ZNF721, RAB11FIP5, PDZD7, EIF4G2, LYSMD3, HIRA, DCDC2C, KLRG2, TMEM39A, DONSON, GPR157, DUSP22, OGFR, NR4A3, KIF18A, METTL15, STX17, FREY1, ZNF550,
ASB9, NSUN7, IL17D, TRPM7, CDC42, CLEC2L, SDHAF1, GABARAP, POC1B-GALNT4, ANKRD37, DOK3, ZIM3, ZNF622, GALR3, MSANTD3-TMEFF1, PPFIA3, HECW2, TFPT, RGS6, COL5A3, OTUB2, WFIKKN1, ZNF764, SMARCD1, SH3PXD2A,
TMEM233, SLC38A1, CIC, CEBPG, GNRHR, CHCHD2, THUMPD1, SPATA45, TOP1MT, CCT2, ST20-MTHFS, HNRNPD, TMEM18, RNF187, FAM236B, CREG1, ZC3HAV1L, ZAR1L, AAGAB, ATP6V0D1, PIGA, MAPRE1, NLRC3, AP5S1, LRCH4,
PLK4, SYNE4, TP53RK, BPNT2, SCAF4, NXF1, PNMA5, GMEB1, ARHGAP12, ARHGDIA, PSKH1, LAMTOR5, AMIGO2, PDE6G, MFAP4, TOR1B, MCM5, RBM15, TBC1D3I, ICA1, APOH, ZNF524, DDTL, CCDC25, SLC35D4,
CLPSL2, DPEP2NB, OR8D1, TUBB, NCLN, AGRN, SLC7A5, ATG101, ARPC1B, ZNF552, ASB6, PDE2A, CD1E, MYH11, CEP164, PDCD4, WIPF3, TUBA3C, ERLEC1, FAM90A1, NDUFAF1, EGLN2, PWP1, GUCA1ANB-GUCA1A, ARHGAP9,
OR56A5, KAT7, NLRP11, TTF2, TRIR, FRMPD4, SCPEP1, BAG1, PPP4C, STAM, TARP, SLC25A14, RPH3A, NES, SKA3, MRPL57, NOL7, SAXO4, FAM81B, NBPF8, ADGRG5, ZNF99, CCDC186, WASL, MORN3,
MAGEA6, SMC1B, RCBTB2, FMNL1, SLC25A2, C1QTNF6, ANAPC11, SLTM, ARHGEF15, KBTBD6, ATP2B1, HAUS8, OR1G1, KIZ, NLRP1, ACP5, HEXA, TNXB, KRTAP10-11, UGT2B15, DHPS, CD40LG, WDR90, XDH, TCEAL8,
UBE2V1, CHRNA2, LCN15, PPT1, FRAT2, LGALS9C, NR2C1, KRTAP19-3, CAPN15, BLOC1S2, CCDC88C, MTUS1, CISH, NCK1, NLE1, DPEP3, PRPF4, CDC26, CDC42EP1, TJP3, TBL1XR1, PURA, CDS2, RAB39A, SDHAF4,
DPEP1, COQ6, SH2D3C, UFC1, SEPHS2, CHMP6, MRPS34, CA13, ZBTB17, COG5, DUS4L-BCAP29, ACACB, LACRT, CYB5D2, CDC42SE1, C2CD5, CCAR1, SPMIP1, CRHBP, HNRNPCL4, SLC7A8, KIF3B, TDG, UQCC6, PRDX5,
PEX3, FAABTP, CMC2, LRRC36, ZNF48, CYFIP2, ZBTB24, UBE2Q1, NBR1, AZIN2, SLC25A41, DHX34, ZNF44, LITAFD, RERE, NIPAL2, AURKC, SLC61A1, PSME3, ZNF714, CTAGE8, MAP4K2, CTSF, KLC3, PRAMEF20,
EID3, NOP2, KIR2DL4, ACP2, PQBP1, SNX16, CARNS1, FFAR2, PPP6C, MTA3, LDHAL6A, GLYCTK, CYGB, PRPF3, IST1, PEX39, ANK2, MBD3L5, XAGE5, ARRDC5, EMD, UBR4, RPAIN, MRPS11, MRPL46,
NEFL, MAPK1IP1L, TUBGCP6, NANOS2, SPCS1, AGAP6, MTG1, NPM1, TTC29, ZNRF1, ALG1, SCYGR6, SEC24C, MPV17L2, L1TD1, GUF1, TRADD, APOBEC3H, ACAP2, EXT1, DCAF4, MPV17, RBKS, POLR2L, ZNF257,
TYW1, BANF1, DTD2, LHFPL2, OR10H3, PDCD6IP, IREB2, LGALS1, RBM26, ZFYVE16, HNRNPL, CUZD1, ALKBH4, FAM110A, DOK1, ULBP2, NPIPB12, PTDSS2, TM2D3, GARIN1A, MYL10, BPY2B, BPY2, PHAF1, DAZAP2,
SPATA31C1, ZPBP2, STIL, MAVS, NSMF, CLSTN2, VPS18, ZNF25, MAGOHB, IRGQ, RALA, IQSEC2, BNIP3L, NOL4, CMIP, KIAA1143, PPP1R3B, HMGN1, PLCD3, STK31, TM9SF3, DDX51, NOC4L, PNPLA4, IDH3G,
RFPL3, ARL6IP1, IZUMO2, YWHAH, HYOU1, RNF166, CTU2, PEMT, PCNT, DNPEP, PDLIM3, ZNF212, SPACA5, UBXN6, LHX4, DCPH1, SIDT2, MAP6D1, EEF2, MAGEA9, DDX28, TAF4B, DDX10, MYL6, GLCE,
PNMA8C, PDZD11, CCL8, HSFX2, AREG, RAB27A, PIGB, PIGBOS1, NKAIN1, MGRN1, HDX, WNT10A, NDUFA10, ATP5ME, SLC35E1, NACAD, FOSB, CLCN3, NEK1, NDUFA1, RNF113A, FBXO34, NECTIN2, MYBPC3, KANTR,
TPSG1, ADAMTSL2, RMDN3, VPS33A, TEX28, TKTL1, KCNQ3, PYGL, ELF4, PPEF2, ZC3H4, SRRM5, RRBP1, TGIF2LY, TGIF2LX, MMP23B, OSER1, ACHE, APAF1, IKBIP, PNKP, RMI2, FKBP15, ICMT, TNFRSF4,
TIMM29, ZBTB21, PTPRS, ZNF57, ADORA2A, NTHL1, JUND, TRIM37, LARS1, ACOX1, BRDT, FBXO45, PPP2CA, GRK4, IFT27, MLF1, MRPS2, COA6, HCFC1, PTPRN2, WFDC3, DNTTIP1, DDX19A, LRRC8A, H6PD,
GTF2IRD2B, FRAT1, PTPRU, COL4A4, COL4A3, GOLGB1, GNPDA1, CELF6, GPBP1, MAGEA1, MEX3D, CREBRF, TIMM10B, ARFIP2, FBXO44, CMSS1, TACR1, PNPT1, ANKRD30BL, TTI2, KCNA5, DNPH1, MED28, SH2B2, OPLAH,
SMCHD1, IDH2, NUP133, SPATA2, BRD4, ARL8A, ATP6V1H, YIF1A, ENTPD6, IL15RA, GK, BMP2K, SMIM15, TBC1D26, NCAPH, SERPINI1, PDCD10, SLC47A2, ITGA11, TRIM55, PIAS4, MINDY1, PRUNE1, LAP3, HMGB2,
SDE2, INS-IGF2, INS, ZNF808, PNPLA2, PLXNA1, KIF4A, USP22, SNCAIP, CYTH3, ST18, CITED4, CNN2, SPAG6, ANKRA2, SPPL2A, ABCF2, RBM4B, ZNF274, MAP2K7, WARS2, POMZP3, ZDBF2, CNNM2, NPC1,
PRDM1, IGSF8, CDC34, SAP25, SLC6A4, FAM78A, NDUFA6, NUP50, RAVER1, NOLC1, RAD17, NIPSNAP1, ACOD1, ZNF473, HOXA11, RIMOC1, LRRC3C, CSF3, MED26, TCFL5, FGFR4, IRF7, DPH3, AJAP1, RPP14,
HTD2, STARD3NL, PDZD8, POLA1, SCN11A, WDR48, POLK, MTM1, MYNN, KDM5A, LZTS1, GBE1, CACTIN, FABP3, SLC25A51, APOL4, EDN3, GIMAP5, TAF1, MMP21, TBCK, MAGEA12, CSAG1, MAP3K14, ASH2L,
SMC4, PPIH, ASPNAT, NETO2, OTUD7A, IL17F, VASP, CSRP2, NUP98, PGAP2, SMPD1, RNF103-CHMP3, ACOX3, TRAPPC1, CNTROB, ENTPD4, XRRA1, SPCS2, ZNRF4, XKR6, GPRIN1, VPS36, PMVK, CRTC2, IQCF5,
PITPNA, YBX2, TLCD5, RABAC1, IL34, STK33, CCDC149, MAOB, TSPYL1, KIAA2013, AKAP17A, VWA1, LGI2, TMEM169, WDR18, ERGIC1, F2R, NTMT1, HSD17B8, SYNGAP1, PHF3, PARD6A, SLC8B1, LIMCH1, IFFO2,
OSBPL8, REV1, CDON, NOVA2, ABCC5, KCNH6, ATP11A, SLC18A3, SACK1G, MRPL3, WASHC3, BNIP2, SSX4B, BCAT1, ELOF1, MGLL, WWP2, BPNT1, COG1, CCDC74B, ERAP1, FAM170B, PCNP, AURKB, EGR3,
CPNE1, USP2, NCOA3, ZNF747, USP8, QKI, FAM174A, THRAP3, SCML2, GPR42, ELP4, RAB8A, UBE2T, ERO1B, TNNI3, ZNF687, PLPP6, DNAH17, HIC1, VCP, SPINT2, MED30, MOGAT2, CEP83, ASS1,
RBM48, MED18, GPR152, ZBTB48, ZNF846, PIGG, RPS3A, TOR1A, ONECUT3, WBP11, SH2D3A, ZNF74, MRPS5, INO80, MAPK8, CEACAM19, UNC13D, TMEM151A, SNX22, BEND2, RBMX2, ENO1, DOK4, MICU1, COPA,
UCKL1, CCNF, ARPIN-AP3S2, DRC3, BSDC1, PRMT9, RIPK2, SLBP, GARRE1, MCOLN1, PRIM1, HSD17B6, RFT1, TH, SARNP, ATG3, LACTB2, SPAG9, ATAT1, UVSSA, NECAP2, DRICH1, TENT4B, FAM3A, GOLGA6L10,
H1-2, APOC3, FSTL5, TOX4, GET4, XPO4, OR3A2, NOL12, ADAM10, TRMT2A, SIDT1, GGCT, SLC7A3, PPP6R3, ZGRF1, DNMT1, MOGAT1, UBE4A, CUL2, PERM1, SENP5, PFDN6, HARBI1, ATG13, SNX2,
DENND2D, AIDA, LIN54, FOXL2NB, CTR9, CLIC4, SMCR8, ACVRL1, SF3B6, HNRNPA2B1, PTRH2, MAPT, PI16, HOXC5, FAM81A, GDF6, GGNBP2, ULK3, COMMD9, HNRNPH1, POLD2, TLNRD1, ERN2, ZAN, INAFM1,
THEMIS2, SNRPE, COMMD4, CLEC18C, DNAJC8, AK7, ZNF845, GIGYF2, LARP4B, KANSL3, FER1L5, SDR39U1, NHLH1, TTYH1, RYR1, TMEM116, SYNGR2, NOL8, UBR2, CCDC197, AGTPBP1, PRPH2, CPNE2, HADHB, TMEM50A,
RSRP1, SNAPC2, PHLDB3, NSMCE2, WASHC5, SACK1A, HOXD8, CWC25, CRTAC1, IGDCC4, SLC37A4, APBA1, TMSB15C, SYSRN, TNFRSF10A, RSPH1, POGLUT1, ZBTB14, NPHP1, SLX1A, SLX1B, MKNK1, MOB3C, UQCRFS1, VKORC1L1,
SHC2, KLHDC2, PGR, WNT2B, AMT, TLK2, RNF39, TM4SF5, PCDHGA8, CYB5B, ZNF382, CEP152, TNFRSF1A, GOLGA8T, GOLGA8Q, GOLGA8H, GOLGA8F, MROH7, DIDO1, PRTN3, TSPYL6, IL10RA, ISY1-RAB43, MAGEC2, TEX44,
HOXD1, GLS2, ANKRD65, RFPL1, PRKN, ABCC1, SLC35F6, CENPA, PLOD3, AFAP1L2, GYS1, RUVBL2, SLC35B2, MYBBP1A, EIF2D, ZNF414, MED13L, DNAJC22, VRK2, FKBP10, P3H4, ARMC2, XPOT, ZNF324, NRN1,
ZC3H6, METTL3, SEC22A, CCER1, TRIM28, SLC9C1, MIEF2, PIK3C2A, CEMP1, EHD4, USP39, HTR6, MAGEA2B, CRIPTO3, PLD3, TMPRSS4, MAP6, BAZ1B, ZNF785, IRS1, PIP4K2C, EFCAB6, KIAA1191, CHRNB1, STMN4,
USP28, TTLL2, GNB2, PSMD6, CRB3, OAF, DDHD1, ZFY, ING3, CREG2, EME1, ATAD1, SMIM38, PHF1, ASAH1, LRRC8C-DT, ANKLE2, GCNT4, GTF2B, ASPA, SLC17A9, ATXN3, ATAD3A, POLR3D, RAB43,
TACR2, SHOC1, CTHRC1, NYAP1, ZNF761, TMEM218, HSD17B13, SLC41A2, NPIPA2, HOOK2, SNX8, PROS1, ARL13B, EIF4A3, ZBTB41, ZNF208, UCMA, TARBP1, CATSPER3, LRRC8B, TMEM102, ATP5MGL, MAGEA2, CSAG3, ULBP3,
EPHA6, PSMC4, CHIC1, RGPD4, AKTIP, TANC2, ETV6, FMO5, CREB1, RELA, GPN2, PADI1, OR7G2, RNF123, ZNF320, GNS, TBC1D30, MAN2B2, LYRM9, TRIM50, FKBP6, SAR1B, MYL9, CBX6, APLNR,
IQCF1, KCTD11, BTAF1, ELOVL1, ZNF229, OR6T1, SPDYE2B, SPDYE1, SPDYE2, MTLN, BIN3, MAGEE2, VXN, EPOP, COX7B2, HSP90AB1, APBA3, ERP27, KCTD2, SPPL2C, SLC9A1, CCNL2, ZNF675, PAX1, IER2,
STX10, CASP1, LRP6, RNFT1, PPIP5K2, GIN1, RPS13, PDK2, DOCK6, KRT79, TIAL1, B3GALT2, TOP3A, RNF216, NLRP5, TEX36, APLF, UPF3B, FAM131C, SPRYD3, SND1, VAPB, EPN2, ZIM2, PEG3,
SLC1A2, KRTAP5-11, OR14I1, ANXA7, ANAPC7, KPNA3, PPM1A, PCDHA4, GPANK1, TM4SF19, TIMMDC1, CNOT4, RARB, NHERF2, NTAN1, SLC12A5, GOLGA8N, PRAMEF1, C1QTNF5, ATG4C, GPC1, CLPP, REL, MYO9B, MAP3K20,
ZBTB20, N4BP1, ARSK, SKIC3, GOLPH3, MBIP, E2F8, HS2ST1, SELENOF, SSU72, KCNU1, CRK, HEYL, MRPS35, MRPS25, TOP1, JAKMIP1, STK32A, HDAC6, IPO11, FADD, CEBPZ, NDUFAF7, PLEK2, APLP1,
KIF1C, ZNF804B, KMT5C, RNASE3, GAK, PNMA1, ITGA7, SBNO1, SSBP2, ZDHHC5, PKIB, SERINC1, GRM8, CACNG7, SMCO2, CDK7, PUM2, PODXL, RPP25L, HRAS, CDC20B, DEPDC1B, FKBP1A, OSBP2, MTMR9,
ACADM, EIF4ENIF1, CRYGB, EDEM1, GJA3, FHIP2A, BBC3, NUCB1, SOX15, TSPAN18, ACBD6, PLAU, SEC14L3, KRTAP10-8, TRIM47, PEAR1, FCMR, CHST15, BCL2L15, POLR1D, IFITM10, ATP7B, ALG11, PLBD2, RMND5A,
DPP3, ADAM9, TM2D2, CBR4, RPL39, ERLIN2, GOLGA7B, LYZL4, FMR1, ZER1, PSMA7, AKNA, PRAMEF11, ZPR1, BOLA2B, ORMDL2, RAB11A, KDM6A, SMIM1, CLPTM1L, PILRA, SSPN, GINS4, MATN1, KCNA7,
SMPD3, VPREB1, IFT172, HINT3, CPA4, SLC35C1, MARCHF2, RIBC2, IWS1, ZNF148, QSOX2, ZNF624, ZNF740, TMEM170B, WDR83OS, PKMYT1, STRBP, ADCY8, EBAG9, OR4M2B, CNKSR3, ATP8B3, NKX3-2, GLMN, CDK5RAP1,
DYNLT3, ASCC2, BNC1, ICE2, FBF1, INTS6, MON1A, LLGL1, LGALS9, POLR1A, CDC50B, NPRL3, NDUFAB1, SERPINB7, TMEM237, PSMA6, CCDC170, RD3L, AGPAT4, ITPKC, ACTBL2, TP53AIP1, CDH20, SETX, SLC35F4,
AHRR, SLC25A3, HOMER2, RAMAC, PDE4C, ZNF112, CES4A, KIF17, LINGO1, ARPP19, ARHGAP33, MATN2, CCT8, FBXO43, RNF4, CPSF3, CHD1L, ZNF213, MALL, HBQ1, SLC22A2, FGF17, ZNF799, SLC24A4, NSRP1,
SNRPA1, WBP1, IFI27L1, PTGS2, NDUFA7, BTK, VCY1B, F12, VPS52, RPS18, PRDM2, RNF125, SORBS1, RSPRY1, PSME3IP1, TSSK3, HSFX1, GLI3, SEH1L, TGM2, EXOSC6, MAP2K1, TIPIN, ST8SIA3, ARB2A,
PHGDH, IFT52, TSPAN32, DNAJC15, MYCBP2, B9D2, DRGX, TMEM219, NPIPA6, MFAP1, AMER2, FHL5, MYL4, CASS4, SAXO1, PUDP, SAXO5, PDPK1, KBTBD8, SP8, MINPP1, RPS3, ZNF669, ACE, SLC30A5,
DACT2, HAT1, OLIG1, PDCD2L, NANOS1, TARS3, LOC102724560, SLC9B1, ATP6V0A1, MAGI1, PUF60, DUSP16, USP26, PARP11, ATXN1L, MYH16, CALR3, BMAL2, UBE2B, CDKL3, WDR13, PHF7, PXMP4, RBPJ, NUBP2,
PEX12, TTC9, APOL6, LAS1L, MIURF, PSMD2, TBC1D21, SLFN14, TECPR2, CINP, SPATA19, DCBLD1, ZNF222, RAI14, GALP, ABHD6, USP34, AFF4, COG2, ARSI, IQCF6, VKORC1, HNRNPM, AQP6, CNOT10,
ITPRIPL1, TUBA3E, TNS4, UNC5A, SYNE2, ERO1A, POLR2J3, PCK1, TBX15, UBE2Z, AP4M1, RNF103, MFN2, TRAF5, TICAM1, SART1, JAK2, TRIM39, SLC16A14, PDHX, PHF20, S100A7, CRTAP, C1QL2, CACUL1,
SNX29, NPIPB2, RANBP2, FUT5, RIOX2, MT1E, CD38, UBL4B, CDPF1, RTL1, OR14A2, POLDIP3, BPIFA3, IKZF3, SRRM2, ATP5F1D, UBE2V2, MAP2K2, SEC16A, NAPEPLD, CLEC17A, MAGEB16, IFT38, CCN5, PPL,
MPC1L, TRMT9B, SLC35F2, MRPS18A, GIPC3, LYPD6B, SCP2D1, HSD17B10, TEKT2, SEMA4B, PLA2G4C, SYT12, ENDOU, CBX7, SLC41A1, TACR3, UBIAD1, RALGAPB, TRIM13, RASAL1, MAP1LC3C, EFHD1, SEC24D, ANKRD36C, ATP7A,
PGK1, USP17L7, RIMS2, EPPK1, LMF2, CCDC183, DPM3, POLD1, SEMA6A, IFT140, CRAMP1, RITA1, TOPORS, RAB20, ZXDB, SPDYE4, SLC60A1, CX3CR1, ASPRV1, KNL1, HTR3A, ANXA8L1, OR10R2, TMEM41B, KBTBD7,
WDR19, SLC8A3, PTAR1, SDF4, RENBP, PKHD1L1, KIFC1, GLIS2, CHRNE, RECK, PNISR, NDUFA13, TSSK6, POLN, RPA4, POLE3, BTG1, MBTD1, SPMIP10, GMPPA, SLC4A3, EID2B, LTA, ZNF837, LIN9,
JAML, DCTN4, CCL25, SLC46A1, ZNF441, POTEA, WDR44, MAGI2, ADGRG1, TMEM17, NPHS1, SDR9C7, C1QB, HELQ, MRPS18C, MSMB, MAPKAPK3, OR4C12, SPNS1, DCAF5, AP1G1, SRP72, RLF, ZNF782, AKT1S1,
RAB3GAP1, VSIG2, ABCB8, UBE2N, ZNF813, ACTL10, ARMCX1, PIWIL3, KLF15, SBDS, SPACA4, HERC3, MYL5, JUN, SMN2, SMN1, DNAJB5, GABRE, GCSH, PCSK9, CCDC200, RIMKLB, FANCG, TAS2R38, OR10AC1,
OR2A12, ZDHHC6, MKRN2OS, PORCN, USP21, NAP1L5, UBB, CCNH, CANX, RHOD, KCNA2, PABPC1L2B, RTTN, ETNK1, IL21R, LINC02210-CRHR1, MEX3C, WNT3A, ZNF623, KLHL7, CMC4, ADAT2, MPC1, CCNI2, PARG,
LAMTOR3, PHF19, RNASEL, ALPP, IL3, ZFAND4, GIMAP1, GIMAP1-GIMAP5, PRH2, AWAT2, SYCE2, P4HA1, UTP14A, LDHD, MBLAC1, RDH12, ZCCHC3, SLC7A7, MRPL52, PLOD1, CCNT2, SPDYE8, PIK3R4, CCDC28B, UBE2D4,
KCTD12, DUS1L, SUPV3L1, NEU4, SRFBP1, TSPAN16, CCDC42, BCAS3, SPSB4, NANP, ZNF384, LIAS, RPL9, LRWD1, LIN7C, GJD3, SPATA31D4, SPATA31D3, BMPR1A, PRPF6, ELOB, FABP9, MRPL51, GALNT15, SLC4A1AP,
EIF1AD, TOM1, ANKHD1-EIF4EBP3, ANKHD1, MCCC1, IL36B, SNX21, TNNC2, NUP62CL, DNAAF6, ATP6V1B2, HSPE1, CFAP141, COPZ2, TMEM259, PEBP1, VSIG10, EHF, ABCB4, CDC27, TBP, EFCAB9, SLC22A10, NMRK2, AP1AR,
DAG1, OR5AK2, SLC17A3, CCP110, TNFSF11, LEO1, REG1A, MCTS1, SMOX, SLC38A11, RAB2B, UMAD1, WDFY3, CCDC87, CCS, ZNF823, CSP2, OR1Q1, DCAF15, HSDL1, DNAAF1, ATP5MC2, RAP1B, TCHP, SLC71A2,
BCO1, CLTRN, KRTAP9-9, APPL2, BDNF, MRPL37, DIP2B, IL23A, CPNE5, WDR70, MAPK6, B4GALT4, MTURN, NCBP1, TSTD2, PPP1R2C, CLASP2, MAT2A, FAT1, BHLHE40, ASPHD1, DHRS12, CLTB, USO1, CLCN7,
CAMK2N1, FSTL4, L3MBTL2, BIRC2, AKIRIN1, ATP2C2, MAP3K13, SULT1C4, RFC3, TFDP1, STX5, MYCBPAP, CD2BP2, PLAGL1, EFCAB14, UBE2L3, HAUS2, LRRC57, H2BC15, CKB, LDAH, RMND1, MLXIP, FASN, LTF,
SHROOM1, NHS, GNL1, ITSN2, FAHD2A, SLC66A2, PUS10, PNMA3, PLEKHG2, ZNF184, LORICRIN, PRSS48, EIF4EBP2, CSNK1D, ANXA5, NFX1, RND1, PMPCB, MOV10L1, SLC38A6, TRMT5, ACTL9, UBE2S, MACROH2A1, ZCCHC2
